Organism: Caenorhabditis elegans
Source: WormEnrichr library GO Biological Process AutoRIF
Set type: genes linked to the term through PubMed papers that mention both

Genes (55):
air-2, anc-1, atn-1, baf-1, car-1, ced-3, ced-4, ced-9, cgh-1, dli-1, dnc-1, dnc-2, dnc-3, egl-1, emr-1, gei-17, him-10, him-8, hsp-16.2, ifet-1, ima-1, ima-2, ima-3, klp-18, lem-2,
lem-3, lig-4, lmn-1, mdf-1, mel-28, mes-3, mesp-1, npp-1, npp-11, npp-13, npp-15, npp-19, npp-3, npp-4, npp-8, ooc-3, ooc-5, par-3, par-6, patr-1, ran-1, sad-1, smo-1, spd-2, sun-1,
unc-53, unc-83, unc-84, vgln-1, zyg-12

Gene set: protein localization to nuclear envelope (GO:0090435)
